isoamylase complex
Homo sapiens, Gene Ontology annotations

A protein complex whose composition varies amongst species; in rice it probably exists in a homo-tetramer to homo-hexamer form and in Gram-negative bacteria as a dimer. Functions in the hydrolysis of alpha-(1,6)-D-glucosidic branch linkages.

Identifier: GO:0043033
Parent terms: is a catalytic complex
Aspect: cellular component
Evidence codes: TAS traceable author statement

Genes annotated directly (1):
- AGL (amylo-alpha-1,6-glucosidase and 4-alpha-glucanotransferase): part of, TAS PMID:1374391
